Organism: Homo sapiens
Source: GTRD 20.06 (part 8 of 8)
Method: at least one ChIP-seq meta-cluster of the factor in the promoter, -1000 to +100 bp from the transcription start site

Bound genes, continued:
ENSG00000279711, THAP6, ENSG00000253549, USP13, ZNF626, ENSG00000279040, EP400P1, PLCXD1, GREM1-AS1, C1QTNF6, DDOST, LINC01485, RASSF4, CREB3L2-AS1, UBE2Q2, EIF4G1, AP000894.4, ZNF582, ENSG00000206145, HNF4A, SLC39A10, ENSG00000219329, ENSG00000232104, NDUFA7, NOCT,
EPHA10, AC090607.4, VGLL2, LOC105370947, KIAA1614, ZBTB16, TBC1D9B, LEMD1-DT, FREM1, RPL27P3, PXN, ENSG00000280890, ENTPD8, MT1E, KRT18P37, MRPL11, TCP11, RNA5SP425, FBRSL1, ENSG00000254621, LINC00706, CCN1, ENSG00000264714, WDR12, NOTCH1,
PPARG, CARS2, SLC47A1, C2orf69, TENT5D, CARD16, CCT5, FAM47E, ADGRG6, ENSG00000239602, ALDOA, ENSG00000254929, ENSG00000235129, AP004609.1, ZKSCAN2-DT, UBE2Q2P1, TMEM108, SERPINI1, LINC00896, ENSG00000230098, CHCHD10, MICAL1, MN1, GADL1, KCNH3,
CLIC5, AL365295.1, ENSG00000236053, F10, DAXX, SPATA33, NEK6, MRPL21, ENSG00000279609, CHKA, SLC19A2, SNX18, TGM2, ARHGEF28, AP000697.1, TIMM21, ABCB9, AAMP, INSR, ITGAX, ZNF668, METTL2B, LINC02912, ENSG00000272259, OLIG1,
UBTD1, LINC01535, SNORD118, RPS26, RHOA, RPL36AP41, PLEKHG3, NDUFC2-KCTD14, CDADC1, ZMYND8, ACO1, FBN1-DT, ZNF76, ENSG00000267340, MIR613, APBB2, IER5L, CARD14, ZCCHC7, AC118755.2, MARCHF8, ENSG00000233108, LCN10, AHRR, FAF2,
TRBV29OR9-2, AC073314.1, DLG2, NEAT1, ENSG00000279698, MIR580, ENSG00000268790, ENSG00000185168, ENSG00000226973, AC009093.4, SINHCAF, BSDC1, LOC107986163, ENSG00000280302, C5, KCNG3, ENSG00000256594, MXD4, ENSG00000276206, ENSG00000265028, SUCLG2, ENSG00000229365, MGAT5B, AC003102.1, CD46P1,
PGC, ZGPAT, ATP7B, LONRF2P1, SNORA57, SNX21, NTRK1, BRD4, TYW2, GON4L, ENSG00000233720, SERPINA13P, ENSG00000231154, ENSG00000279993, ENSG00000263917, TAF2, LRCH4, PRKAB1-AS1, FBXO28, ARHGEF33, ZNF449, RHOD, ENSG00000232320, AC022154.1, SCYL3,
AC009269.5, TMEM184A, KCNIP1-AS1, ENSG00000244479, ARNT, ENSG00000230695, SAYSD1, AL161785.3, SLC2A6, AQP4, LYRM2, KANK1, OSGIN2, REEP3, DDIT4, ACTR3, ATG9A, SAMD14, TUFM, ARHGEF26-AS1, SNAI3-AS1, RHOT1P1, MT-ND4, TARS1, ENSG00000227959,
TFF2, RPL23AP77, ENSG00000226565, LOC105372430, PGM2L1, HIBCH, BNC1, LINC01778, CEPT1, AL133342.1, ENSG00000186301, CYP7B1, PPP1R36, LINC02915, ENSG00000216560, SLC39A13, HS3ST1, TAPBPL, PURPL, ZNF582-DT, MRPS30, RBPMS, METTL18, ENSG00000259665, ACADS,
RRP1B, GLIPR1, LOC729532, MAFG, HIPK1-AS1, YWHAB, TCEA3, SLC9A7P1, DMRTC2, RNASE4, SRGAP2, ABHD1, CBX8, TMEM64, AC026803.2, RXRA, H2AC2P, ENSG00000279166, OTOGL, TMA7B, PCDHAC1, C8A, CASP1, PMM1, SKP1,
HOMER1, TRMT9B, MED20, OLFM3, AL137856.1, USP18, FAM13C, DOHH, ATG4A, BRINP1, PLXNA2, HMGCS1, CDC5L, PROKR1, ENSG00000241810, RARG, AP003117.1, TMEM68, ZNF878, TWNK, MICALL2, ENSG00000224436, ENSG00000251550, CHLSN, PRKCQ-AS1,
ENSG00000272430, ENSG00000217094, PAQR7, RN7SL181P, TMEM120B, SLC2A14, AC009093.2, CCDC78, VCPIP1, RPS13P4, ENSG00000253667, MAP2K2, CDPF1, LOC105371956, POLQ, DPH6, PNLIPRP3, NACA4P, RAP1GAP, SLC7A9, LOC100996437, FOXP2, GPBP1, PSMB4, BUB1,
AL049597.2, AC098934.4, AC242426.2, ATP11B, SLC28A2-AS1, PPAN, FIZ1, MED23, PRELID2, ENSG00000271002, C1orf116, RPS6KB2, ADGRG1, DDX11, PCDHGB1, LRAT, MIR550B1, ENSG00000270477, GPD2, ARHGAP32, SLC39A8, EPS15L1, ENSG00000272104, RABEPK, CCDC184,
ENSG00000259354, RABL6, AP000692.1, RNU6-1326P, ALDH18A1, KRTAP9-6, XYLT1, AC015802.3, DAB2IP, DOK4, ENSG00000269859, GMPPA, TRMT112, TBK1, ENSG00000272822, SRGAP2C, RANBP6, ENSG00000149557, NANP, ESPL1, TAFA2, ENSG00000266302, ITGB1BP2, AC103591.3, TUBB8,
WASF2, SLC41A1, RNF166, TMPRSS4, ZNF229, SMAD4, U7, ANKRD50, COL7A1, LUC7L, MMEL1-AS1, ENSG00000264914, ST20-MTHFS, ENSG00000237279, CYB561D1, RALYL, FBLN1, ENSG00000214106, COL4A1, AQP1, ENSG00000228589, LOC122526780, PSMA2P3, CYP2B6, AC023906.3,
ENSG00000229291, RNU6-810P, ABCA10, ENSG00000245112, KAT6B, CHST3, ENSG00000248587, XPOTP1, KLK6, CHRAC1, ENSG00000259475, CLDN6, ENSG00000274269, JTB-DT, ZNF526, RN7SL654P, SCARNA2, LAMB1, PSME3IP1, SLF1, CFAP418-AS1, B3GNT2, C1QTNF2, ATP8B2, B4GALT6,
AL158151.3, CEP19, EIF2A, CLDN12, RNVU1-4, PCDH7, MRC2, AL358472.3, CAB39L, SMOX, FOXA1, MIR1915HG, CTNNA1-AS1, ENSG00000228702, ERMARD, ST6GALNAC4P1, TIMM29, LOXL2, ARFGAP3, HABP4, AL583722.2, ITPK1, WDR11-DT, PHF12, MRM2,
WARS2, CDC42EP1, AC010761.6, TMEM184B-AS1, ADCYAP1R1, AC079910.1, CWC15, CT83, PCSK6-AS1, TSGA10, LINC00113, PRIMPOL, AP001922.2, AL033384.1, FGD2, ENSG00000231304, PIP4K2A, ENTREP2, TIMM13, ENSG00000229143, MANF, INTS15, SDHAF1, NXF1, PDCD1,
LOC101928965, ENSG00000238038, RNA5SP283, ATF7IP, AP001178.3, ENSG00000269622, ENSG00000228703, MIR758, NR2F2, EXO1, TENT5A, ZBTB1, LINC03100, ANXA1, ATXN7, ZNF540, ETFBKMT, ATP6V0D1, NME6, LINC00229, SETMAR, EFCAB9, HDAC3, C11orf68, NRTN,
ZDHHC13, SRSF10, E2F8, BBX, NEIL2, RN7SL311P, ECHS1, SMURF1, KANTR, MOSPD1, ENSG00000235090, DCTN5, B3GALT6, HAVCR2, SDF2L1, CEACAM16, ENSG00000266473, MRPL35, HBEGF, HIST1H3C, ENSG00000200198, MIR31HG, PRKDC, KAT7P1, LINC01884,
CDKL1, TMEM154, LYRM1, MYO18A, HYCC2, ZNF467, DHDH, IFT88, ENSG00000259826, DEAF1, RAB5A, PCBD2, ARHGAP18, ADGRA3P1, BTBD7, PLEKHG5, KLHL11, CREB3L2, DAGLB, TIRAP-AS1, ENSG00000228045, UHRF1, MRPS30-DT, MIR762, TMEM69,
RHOT1, FGF12-AS2, SYF2, EEF1A1P19, ENSG00000260420, AP000347.2, RPP30, PTK6, RN7SL82P, PDE3B, ENSG00000270876, MYLK2, DCAF4, VMA12, TMEM220, MAPK6-DT, LOC105370103, ACTR10, HOXD10, SEL1L2, ENSG00000253882, AC093278.2, UBAP1, TFB2M, PYM1,
TECPR1, FATE1, CCDC92B, POLR1HASP, MIR3190, CIMIP1, GAPVD1, CD276, SUGT1, AGPAT5, MAP3K2-DT, PGAM1P5, SPCS2, KCNC1, ENSG00000237753, ENSG00000237021, ENSG00000248227, POLG2, N4BP2L2, SLC39A11, DKK2, CD164, ENSG00000275386, ABCA17P, TRIM16,
NSFL1C, POMP, MICAL2, WEE2-AS1, ENSG00000271991, AL133551.1, ADIPOQ, AHCY, MX2, AC025162.2, MROH3P, UGP2, PSME2, PSMA1, MOV10, BMP3, CD70, STAU1, AC107884.2, LOC101927377, ENSG00000260992, AC106874.1, ENSG00000228323, TMEM161A, COMMD9,
ENSG00000227110, RN7SL869P, ZBTB48, GRIN3B, ADSS2, ELMOD2, KIF9, TVP23B, GIT2, ZPLD1, HCCS, CAMSAP1, SIMC1, SIGMAR1, ATXN1, SND1, NFIB-AS1, LINC01629, IRF1, GPR137, CDK11A, LNCOC1, LIN7B, ENSG00000235997, ENSG00000256826,
SLIRP, RECQL, NBEAL1, ZFYVE19, RGPD8, TMEM191C, ENSG00000234690, NBEAL2, ENSG00000229782, VWA3A, PMEL, SLF2, AP001267.4, RN7SKP129, MAPK4, DNAJC17, PORCN, LOC100420647, PLAGL1, STX10, SYNGR1, CENPX, TNRC6C-AS1, LINC02541, ENSG00000224059,
ENSG00000213888, KRTAP27-1, AC008875.1, MUL1, SOSTDC1, RFPL2, THOC3, QRICH2, SEPTIN7P2, PNMA6F, ENSG00000272273, DCLK3, MIEF1, CD72, LOC124900375, RORA-AS1, PTPRG, AL354813.1, DMXL1, PDZD9, LOC105377329, SCN2B, RNASEK-C17orf49, CCDC43, PRICKLE3,
GASK1B-AS1, UBE2I-AS1, THG1L, ACOT11, MIR4638, ARRDC3, STOX2, COL4A4, RPS6P11, CNTN5, EPAS1, DNASE2B, LINC01569, CIAPIN1, HEATR3, LMO7, BIRC3, SIPA1L1-AS1, ENSG00000283411, NPPC, LINC01484, PSMB10, ENSG00000234967, RASSF1-AS1, EML1,
SBK1, AC090099.1, ENSG00000267121, FBXO15, ACVR2B-AS1, RINT1, ENSG00000203709, RAB6C-AS1, ENSG00000264187, APIP, GLYCTK, POLA1, LMNB2, STXBP3, LEMD3, ENSG00000273155, ENTPD6, DLL1, ERLN, AC024267.6, COL27A1, AC007001.1, AL139124.1, INTS11, CHEK1,
PSMC5, CCNB1, RAD51-AS1, IRF6, AC004918.4, ARSH, RNA5SP304, DOK7, CSTF3, ART5, SCP2, CLUH, ANTXR1, KATNBL1, GSK3B, WNT5B, RPF2, DIPK1A, DANCR, IQCH, TMEM186, USF1, CWC25, PITRM1-AS1, SPATA6,
AC004817.3, ZDHHC16, ENSG00000237259, ENSG00000271138, GCATP1, WDR13, ENSG00000267188, ENSG00000244627, AAAS, ENSG00000279283, ENSG00000220412, PEX5L, ENSG00000275198, PRKAG2, LOC100420742, TTR, MYH9, TSPAN8, SRRM3, KNTC1, HEXIM1, ENSG00000255790, SEC24A, SLC25A10, PKP3,
ENSG00000225975, MIR6072, HAL, GLUL, ENSG00000225813, KCTD11, KBTBD2, TATDN2, TGFB1I1, ENSG00000266824, RAB1A, R3HCC1, RNU6-745P, CRY1, RN7SKP52, NDUFAF5, SETDB1, AC008522.1, FRRS1, TBCC, STX11, AL034349.1, CPM, AL360268.1, TMEM123,
ENSG00000254893, RPL7AP69, LOC100287498, FAM227A, ENSG00000213061, OPA1, ENSG00000278953, GLB1L2, PRCP, RPS19BP1, MRPS6, ZNF479, ZFAND3, ANKRD36, IL18R1, ENSG00000215158, MED28, ENSG00000174840, CYP4V2, GPR161, ENSG00000237004, MFSD6, ENSG00000180071, CCSER2, CSPG4,
MBD2, H3C6, TPD52, MNT, CLDN1, NDUFAF4, SMPD4, MIR659, CIT, FAXC, SQOR, CD99L2, LINC00910, ENSG00000223653, ENSG00000247570, CACHD1, CALCOCO1, ZBTB7B, AC016999.1, MRFAP1L2, NCBP2L, SIK3, CCR10, RPL10P6, TNIP2,
GTF2I-AS1, C19orf47, LOC100129847, SH3BGRL2, AANAT, RNF215, SRRT, OTUD7A, ARL2BP, SNX1, MTERF2, CITED4, ENSG00000233482, TIMM8A, AL161729.1, TBC1D15, PTTG1IP, MIR4515, STAU2-AS1, SNORD30, AC004584.1, TXN2, PSG6, NOC4L, RNU6-592P,
NUAK2, GP1BB, LINC01767, SNHG8, ARID1A, ABHD13, LOC101928253, ZBTB44-DT, ENSG00000233860, ENSG00000271596, AL356753.1, ENSG00000234509, ELMO1-AS1, ENSG00000227245, LINC02843, SDCBP2-AS1, ENSG00000244301, TRMT61A, UQCC2, RNU4-68P, PRKAR1B, GOLGA7B-DT, AL358115.1, ACTR5, CROT,
DGAT2-DT, RNU6-433P, SH3GLB1, ENSG00000233639, RFC5, MIR200C, CCNP, ENSG00000239556, TNKS2-DT, RNF208, SMLR1, AL807740.1, NR1H4, MAGI3, MTIF3, RPL27A, ZNF708, INTS6, LAMA3, RNPEPL1, LINC01843, LINC02352, AGXT2, SFRP1, SUSD1,
ANAPC13, ENSG00000226747, ENSG00000271938, AC108752.1, RNF11, ARV1, ZNF337, RRP8, STK35, AC005920.1, COPZ2, GSTA4, ATP6AP2, ZNF644, C9orf72, APRT, GTF2H2C, PAG1, MIXL1, ENSG00000004866, AC110769.2, TBX18, MYH7B, MYL12-AS1, ENSG00000257820,
NR0B2, NUAK1, ADGRL1, ATP6V1H, TMEM14B, HLA-F-AS1, NUP85, SHLD3, AP001062.2, ZNF672, ENSG00000145391, CTH, SH3BP1, ATP5MK, ENSG00000257808, CNBD2, ENSG00000266202, MTMR9, MVB12B, IPO7, NDUFB3, ENSG00000230061, PPIE, ENSG00000218428, ASPN,
AC005013.1, CCDC60, DLAT, AC010894.3, PIK3R5-DT, LINC02236, LOC100996660, MFGE8, ZNF114, LINC00479, ENTPD2, KLHL7, PRKCH-AS1, AC073896.4, TRMT1, ENSG00000280129, PRPF18, ENSG00000234571, C9, AC090409.1, MTA3, HOATZ, SCEL-AS1, HBZP1, SDAD1-AS1,
CBS, LINC00242, TMEM18, CCDC74A, RNU11, LIFR-AS1, ENSG00000228360, ZMYM4, ENSG00000256810, AC243571.2, DHDDS, GPRIN1, FSCN2, TMCO4, AC128709.1, LINC01638, AGR2, HAUS2, MIR3147HG, ENSG00000273961, CA5A, HECW1, PRMT3, AL049539.1, LOC105370532,
ALG9, GGA2, HSPB7, ENSG00000275689, JAG1, LY6G6D, ZNF691-DT, EVX1, SSR3, ACAT1, UBR2, AP005131.4, AKIRIN1, LINC00652, ENSG00000267692, DDIT4L-AS1, ZNF667-AS1, NAPB, ENSG00000228065, SLC2A12, RAP1GDS1, SLC44A3-AS1, AL135923.1, TACC3, ENSG00000183688,
MRS2P1, AP003774.1, SPAG8, ENSG00000271361, NEDD1, LOC105372424, ITGA9-AS1, ZNF544, TFRC, TMED2, ZFYVE26, CALM1, AL022724.2, RAD21L1, ENSG00000278983, AC093620.1, SNAP91, OTX1, ENSG00000223768, TMEM9B, ZNF709, ACSM5, ZNF174, LOC645967, MYG1-AS1,
SART1, GOLPH3L, SFN, ZKSCAN3, GRINA, ENSG00000279472, ENSG00000253823, BCRP8, UQCRFS1-DT, FAM169A, RAB6A, RPL6P23, ZSCAN23, UBFD1, GABRR1, ENSG00000227180, MRPL57, GLIS3, CBX7, RN7SL740P, AL133520.1, YKT6, RNA5SP115, CASP8, SIPA1L3,
TEX12, ENSG00000272980, SAMTOR, ENSG00000216775, DKK1, TRADD, ZNF222, EMBP1, C2CD2L, DNAJC7, GRPEL1, SNX4, SLC30A6, SRSF1, ENSG00000228626, KRTAP5-14P, H2AC8, ENSG00000254119, AC023509.3, WNT10B, PDXP-DT, TXNL4A, PCGF3-AS2, RBP5, AC008083.2,
AC011601.1, CNPY3, OSBPL1A, IGHV3-57, ENSG00000233203, BUD13-DT, MRPL58, NFE2L2, RIF1, FEM1C, SNORA14B, RUMY1, MIA, ARHGEF3, ENSG00000256151, NEURL2, ZNF653, PBX1, PTPN22, NR2F1, AL356019.1, SELENOH, SNORD60, PAQR8, GBP2,
CWC22, CTDSP1, AP006287.2, VIPR1, HS3ST2, PIPOX, CAP1P2, ARL5B, AL161937.1, LOC124906892, RN7SKP193, ZNF304, DCUN1D5, REPS1, NPC2, RN7SL635P, NRIP3-DT, ENSG00000269145, ENSG00000124224, GNL2, ENSG00000257865, ERVMER34-1, ENSG00000279753, MCM2, AC023137.1,
DHRS3, AFG3L2, DST, ENSG00000233705, ATP2C2, PPIAP52, HMGN3, CCDC167, ENSG00000226441, RASGRP3, AL392046.1, ACSM2A, ENSG00000261002, SYT12, MIR7111, LETM2, CDH22, SERF2, AL355001.2, DFFB, NAMPT-AS1, VKORC1, RNF24, HOOK2, METTL23,
DPH5, AC002384.1, GZF1, ENSG00000141979, ENSG00000254979, PMS1, ENSG00000186493, YIPF3, WT1, AL031274.1, KRTAP5-5, RYR3, ZFP3-DT, STX5, EXOC3, LINC01970, GATA3-AS1, GSKIP, EGLN3, SH3KBP1, AL049775.3, ANXA4, CD8A, C3orf86P, ENSG00000226314,
PPHLN1, BTBD9, SLC51A, PEAK1, WDR3, ATP8B3, CRABP2, EIF2AK4, DYNLT4, ENSG00000272662, MAPK11, PRRC2B, ENSG00000261427, TNC, FRMD5, TMEFF1, VTRNA1-3, AC005609.5, TMEM168, PRKCI, ENSG00000258539, ENSG00000168746, AL583839.1, EIF4H, ARCN1,
WSCD2, SLC9A3, HCFC2, AC013394.1, STAG3, RNU6-371P, ELL3, HUS1, C3orf49, ELF2, MOB3A, ETNK1-DT, POP7, AL162311.3, RNU6-1266P, KIF4A, VWA2, LINC00937, RPS19P2, POLR3G, WDFY2, SMIM14, VPS13C, ZNF816-ZNF321P, CDKN2AIP,
ENSG00000226964, PHF11, ZDHHC3, POLR1B, INTS2, ZNF570, AC012409.1, FNDC7, RNU6-1276P, ENSG00000253698, LBHD2, AC099811.5, PRSS56, USP46, FAM13B, DRC5, CADPS2, AC008738.6, PPM1N, VPS50, RHEBL1, ERF, TEP1, LRBA, ITGA5,
HNRNPUL2-BSCL2, DDHD1, IFT38, LOC100418723, SIRAL2, APBA3, MRPL41, RNU2-37P, TNFSF13, ULBP3, MTCYBP14, CTSL, MTND4LP11, UBQLN2, ENSG00000273674, CTPS1, ENSG00000225851, AC118553.1, ENSG00000241162, PRR5-ARHGAP8, ENSG00000179362, SORL1, TOLLIP, TSNARE1, FAM81A,
CD9, ENSG00000254333, PNPLA1, ENSG00000216439, TAS2R2, KCTD20, CEP192, IL34, ENSG00000283590, ENSG00000239969, RAD51, RALGAPA1, ENSG00000260565, DDX51, ANKS4B, CDIPTOSP, PITX3, WNT1, CPSF3, ENSG00000256100, LTBP4, ENSG00000215493, ERO1A, NME7, E2F5,
TTI1, FAM174C, EN2, GET3, FBXW4, ATF5, HAVCR1, RPL37, ENSG00000279876, MIR3613, SNORA55, RPL24, CD1B, TEX13D, ELK4, PSMD6, RN7SKP256, ENSG00000279126, GINS1, TMPRSS3, ENSG00000228933, SPRYD4, AP001172.1, AL591845.1, FUT9,
RTN4IP1, ZBTB25, SCNN1G, CDK13, SHTN1, AC009743.1, PRDM2, ITGB1-DT, ZNF513, LINC00327, BRPF3, ADAMTS16, THEMIS2, NEK11, CHD3, NCOA2, SLCO5A1, LINC01609, UBE2D2, ENTREP3, GINS3, PRLHR, VCP, AC022098.4, AGK,
AC005014.2, DRC9, SLC2A1, LINC01780, ENSG00000064489, BCLAF3, AC018558.2, SV2C, LITATS1, ENSG00000243721, STX5-DT, ATP5MC1, BNIP3P40, AC105020.2, PIP4P1, GPN2, CDON, CARMIL1, ENSG00000233117, ICA1, STARD9, ENSG00000205579, NAE1, TTC39B, RIN3,
COL15A1, LDHD, RNU6-781P, ADM, RNU6-171P, ZNF280A, ROBO3, NAA25, CXXC5-AS1, LINC01275, ENSG00000228750, ZNF266, GALNT14, MTPN, RTRAF, SLC22A23, BOLA3-DT, H2BC15, ZNF503-AS1, ENSG00000260173, SBNO1, RFC1, ZNF250, PLA2G15, KLF3,
MATN2, KAZALD1, MSX1, LINC01508, SLC27A5, TAPT1, GNPDA1, TRIM36, NUP35, FSTL1, UBE4A, GABPA, TRIP6, LOC124902769, ZZEF1, ZNF408, BATF2, LRFN3, PTPN6, ENSG00000253125, ATP6V1B1-AS1, SLC22A11, IGFBP4, ISM2, ENSG00000213014,
RPL21P133, AC112721.1, SPP1, ZFP91, RGS6, ENSG00000228175, TGDS, ENSG00000255236, ENSG00000231188, TOMM5, LOC105375589, ZNF337-AS1, AD000671.3, SLC22A8, RAET1E-AS1, GCC2, ENSG00000274293, COIL, MED13, MIR4449, KANSL1L, CHSY3, APOBEC1, LOC124902623, LINC02981,
GGACT, TLL2, EIF4G2, AL356277.2, ENSG00000240281, LAS1L, TMT1A, AP2A2, SNORD45C, RPL7AP22, CCDC91, SSTR5, SYTL1, CD58, HSPA1A, MKI67, RN7SL837P, FUNDC1, SMPD3, LATS1, WNT4, SERPINH1, GIT1, ENSG00000218749, SLC23A2,
MIR4463, ENSG00000227938, CCDC57, LOC107986749, TTLL3, AC004825.2, ENSG00000254275, MEMO1, DHRS7, AC008443.4, VAV3, SPTB, ENSG00000250790, OXA1L, NDST3, LOC100421259, AP001160.3, KDM1B, SMAD2, UBAP1L, DOLK, RAD50, TMEM232, MARCHF9, ZNF724,
LOC100287840, FGF20, CHCHD5, SLITRK5, KIF23-AS1, PET100, GARRE1, TRBV12-2, JAZF1, ENSG00000245904, AL139230.1, RASSF8, CDC40, P4HA3, RN7SKP114, VPS41, RNU6-201P, AFG3L1P, ENSG00000236591, MLLT6, ZNF420, PTPRU, AC008764.6, ENSG00000225282, AC025822.2,
ATP6V1G1, AC008443.3, HOXA11-AS, AC005537.1, AC022916.1, SEMA3B, ENSG00000249673, HOXC10, SLC25A18, COLGALT2, SLC50A1, ENSG00000254610, AC009097.4, CD200R1L, NXN, TJP1, STX18-AS1, LDLRAD3, ZFR, BMP6, CTB-30L5.1, FASLG, FAM86EP, SULT4A1, SYTL3,
ENSG00000234556, C19orf38, CHROMR, MIR4519, ELMO1, ENSG00000283196, AC068831.6, BFAR, CDS1, BMS1P4, POLR3B, AFG1L, PSMA3-AS1, ENSG00000229400, AC020656.2, RBM25, MCAT, DYNLRB1, HDDC3, PPP6R2, OBSL1, UNC93B1, AC067751.1, NOX4, NCOR2,
TSSC4, PTPMT1, RSU1, WIPF1, ENSG00000256591, RNU5A-4P, HIPK1, C15orf40, IMMP2L, RPL21P97, AL139246.5, EPHB6, RN7SL418P, STARD10, LAPTM4A, CIC, HPD, MAP1LC3A, FBXO34-AS1, ALG3, PODXL2, LOC401703, CPSF2, CPSF7, LINC00506,
TSR2, PMFBP1, ENSG00000223734, AC093677.2, ENSG00000256030, RHOG, FBXW11, LINC02482, ENSG00000258689, RMDN3, MLYCD, H3C12, ENSG00000250244, ARIH2, CEP89, RNU7-161P, HLA-B, ATP6V0E1, AC022498.1, MBTPS1, MRPS12, PSMA2, RNU6-1157P, ALPK2, ABHD3,
DLC1, ENSG00000255121, TLCD5, MSANTD4, CLPP, CAPZA1, ZNF567, LEPR, BBS4, LINC01587, RXFP3, BCAS4, TSPAN9, RLN1, HCP5, ENSG00000227262, USF3, RASA4, SLC10A3, LOC124902629, LZTFL1, AGGF1, RPL13A, NKD1, POU3F1,
LINC01565, TEFM, CENPW, MYO1F, RN7SL513P, ENSG00000251360, KIRREL1, LMX1B-DT, PPP4R3A, TENM3, SNORA70, ISLR, AC115989.1, EDEM3, SLC25A32, ANKS6, RPL7AP24, DNAJB6P6, AL645608.8, NBEA, LMAN2L, HSPA2, PCBP4, ENSG00000258809, AC068790.6,
CLEC17A, HAND2, COX20, NPAT, RNA5SP406, WDR70, C6orf62, PTPRD, ABI3BP, ENSG00000225720, MIR5197, RPL7A, GPX4, LINC03106, ASF1B, THAP3, MIR4672, FHIP2B, GLMN, ANTXR2, NFIA, POU2F3, ENSG00000248585, NSUN7, ASCC2,
RAE1, BPIFB5P, MRM3, CEBPZ, SUPV3L1, DNAJC25-GNG10, PRDX3, FMC1-LUC7L2, LINC00222, RAB17, ENSG00000259251, NHLRC4, HRC, AC015936.2, TSPAN1, FGF9, CCDC154, MR1, SDK1, ZNF830, LINC00513, RTL8A, NUP188, MGMT, SSPOP,
LOC101927253, AC100778.3, UBE2G2, CEP152, ITGB2, AC124861.1, EIF4E1B, DNM3, RPIA, PTGR3, ARMC12, LIMD1, ABCB8, NALT1, CNKSR1, ARNT2-DT, SPIN3, ENSG00000267334, RNU6-728P, TMEM87B, CREB1, AC007834.1, TAF4, TLE4, GATAD2B,
SLIT1, MIR4258, HRAS, UTP14C, STX19, LOC105369885, CUL3, AL390066.1, CCDC157, ZNF350, snoZ196, SLC12A9-AS1, KCNH6, ENSG00000223475, ENSG00000277583, ENSG00000267598, CHAC2, ENSG00000256837, LOC101927344, ENSG00000244510, CROCCP4, IKBKG, TMEM225B, AC106820.4, ENSG00000270954,
UQCC4, NOM1, AL121790.2, SNX25P1, LINC02987, TRIM40, RABEP2, YY1AP1, ENSG00000234695, PSMG3, DUSP4, GBA1, AL138762.1, RINL, LOC124904544, SNORD35B, ZNF25, LINC02366, ZBTB7A, ZNF549, DIS3L-AS1, DCUN1D4, PRC1, DPH6-DT, AC109460.4,
AL136985.2, AC132872.1, ANKRD33B, ZBTB5, PLSCR1, CD53, TRABD2B, SP7, RNF10, STAM, ENSG00000268889, ENSG00000243766, MT-ND2, NEDD4L, CAMK2N1, IDS, AVPR2, LZIC, UTP25, H3P3, GPRACR, FRG1HP, RHBDD3, HLA-L, MED10,
RPL23, AC078929.1, C4BPA, RASSF2, PAM, AKT2, RAD51D, LOC124900380, PAQR6, KAT2B, BHLHE40-AS1, VMA21, FNDC1, MRPL43, MIR618, INTS10, RAB2B, ENSG00000270243, FTX, ASGR1, LOC124900430, ENSG00000267750, ENSG00000226067, TGIF2-RAB5IF, LPGAT1,
HHIP, ENSG00000203497, COSMOC, ENSG00000227313, CHM, ENSG00000280414, GREB1L, ENSG00000280035, MAP2K5-DT, MGAM, ITIH4, C6orf89, CCDC117, AKR1C1, DBNL, SLC26A2, AMBRA1, E2F3, ENSG00000223401, AC093843.1, TRAJ59, U62317.1, IPCEF1, ENSG00000232832, UBAC1,
LEF1, TOGARAM1, TTLL9, CYFIP1, SNORD3H, CD3D, ENSG00000249599, GAS2L1, ADCK5, DPF3, ADGRG3, SH2D4A, NID1, ENSG00000279555, ETV3, ENSG00000236068, SDC1, ENSG00000264070, MIR589, JADE3, PPARGC1B, RARB, SHOC1, PKD1, ALKBH4,
SNORD42B, KCNN3, HEYL, WAPL-DT, ENSG00000258457, AC087289.5, ENSG00000230593, TINF2, HLA-J, CNTN1, Telomerase-vert, MAFTRR, MAGOHB, MIR3160-2, SLC66A2, AL356488.2, AL354919.2, FBXO36, WDR27, MLH3, KRT33B, TXN, ENSG00000280232, AC116036.2, BBS7-DT,
CEP126, RNASE7, KIF7, AFP, MIAT, RPSA, LOC124900339, AC096745.2, ZRANB2, ENSG00000250055, NDUFV2, ENSG00000201066, ENSG00000224043, PRRT2, TBX3, ENSG00000176659, SUMO1, GFRAL, HOXB7, TP53RK, OPTN, B3GALNT1, MIR2276, ENSG00000124593, MICOS10-DT,
RPL23P8, BTBD8, ENSG00000279446, TKTL1, LINC00216, ZNF585A, ERCC4, ENSG00000252200, CTCFL, MALT1, FANCF, AL035427.1, TINAG, GFAP, MTATP8P1, HEXB, PAK2, PPP1R3G, MMP1, CFAP298, ADGRE5, ENSG00000224311, AL450267.1, BACH2, TTLL7,
TMEM222, RNU6-577P, AAGAB, RFX2, AP000942.2, AC104457.2, VASH2, ATRNL1, ENSG00000270200, ZNF106, LINC00473, RPL29P34, PEDS1, DNMT3B, RSPH3, ARAP1-AS2, YIPF6, ENSG00000239899, CNIH1, SLC49A4, AC012213.2, S100A6, TMEM72, ART4, RNU6ATAC,
ZNF143, SP4, ENSG00000279459, LINC00940, ENSG00000257878, CLSTN2, MIR640, PCGF6, POC1B-GALNT4, ADPRHL1, TMEM167B, LINC01775, TIA1, THEM4, AC026401.1, MED21, ARL4A, CDRT15P3, HECTD2, DELE1, FAM227B, BRD3OS, GTF2F1, NEIL1, ENSG00000217801,
ENSG00000231711, SEC22A, NUP58, PLEKHB2, IL17B, ASB6, IL31RA, SEMA6A, ZFAND5, PDIA6, ENSG00000261353, PRR14L, ANKUB1, YIPF5, AL353743.2, UBL5, BZW1, ZCCHC9, ARK2N, SDR42E1, AC135050.5, IRF2BPL, CES3, EPC1-AS1, APTX,
HOXA10-HOXA9, WDR73, NT5C3B, FANK1-AS1, EIF5A2, RPS26P21, AC015802.4, EPHB1, PLK2, ENSG00000213228, ENSG00000255144, MIR99AHG, RBM14-RBM4, CCDC88A, C3orf62, ASPHD1, DHX8, MRGPRG-AS1, CDCA2, POLR2J, AL513165.1, DNAH7, ENSG00000240063, SLC38A7, KAT7,
ENSG00000270611, RNASE8, AC073263.2, LHX9, CADM1, AC012462.2, TNFRSF10D, POU2F1, KRT42P, NCK2, ZNF554, NUSAP1, MAFG-AS1, SDHC, ENSG00000239944, CPQ, ENSG00000259774, STXBP5-AS1, BX539320.1, AC009486.1, RNASEH2C, ENSG00000233098, PARD6A, LINC01013, ADRA1D,
KRT15, FCHSD1, UNC80, KCNH5, AC097641.2, WWP2, DNAJC16, CSF3R, CDH5, FEV, AL645608.1, ENSG00000267634, COQ3, KCTD21-AS1, CACNA1H, ENSG00000250400, GSTM3, AC010761.5, MRPS18B, GPR87, LBP, NAMPT, HSH2D, IRAG1-AS1, FEZF1-AS1,
ENSG00000274798, LOC101927708, IP6K1, AC090607.5, ZNF460-AS1, RPS10-NUDT3, CDH4, TRAP1, SSNA1, PKN2, XPOT, WDR5, DNM1L, SLCO3A1, PPP3R1, SRGAP3-AS2, LOC105372480, MED17, OSBPL3, SARAF, NADK2, MRNIP-DT, ENSG00000242337, MROCKI, TMEM174,
CHST8, IGHMBP2, XAF1, LINC01820, LINC01003, F5, LINC01347, ENSG00000275163, UPP1, RTN4RL2, RNU7-190P, APP-DT, DLG4, TPM3P9, MED25, HMG20B, ENSG00000223398, UGT2B4, ENSG00000238344, AP000757.2, AC124276.1, MINDY4, HIVEP3, ENSG00000233197, PROX1,
SBSPON, ENSG00000250658, AC002456.1, RIPK2, SPECC1L, SPOPL, PIK3R5, LINC01750, PPP2R5C, CHD9NB, SUCLG2-DT, RPL31P15, POU2AF1, GYG2, VPS13A-AS1, ENSG00000228903, ENSG00000280194, ENSG00000259066, GYS1, ENSG00000255123, ENSG00000224497, TTPA, ATR, MIR4453HG, GLRA1,
RNU6-992P, HARBI1, CHTF18, RNU6-593P, CBX5, ARL14EPL, SAMD8, RANBP3L, PCGF3-AS1, CEACAM16-AS1, FAM234B, AC010907.2, AAR2, LRP5, RNU7-67P, SNORA6, ENSG00000259215, VPS37C, LOC100419685, ARK2C, ENSG00000229878, LRIG3-DT, AC005828.4, CLHC1, TEX261,
RIMS4, HNRNPR, ENSG00000267322, DCUN1D2, ATMIN, OLA1, OPRM1, LSM8, CLTC, UBAP2L, LHFPL1, ANKRD46, LINC01366, AL137071.1, AC013726.1, LOC100419356, ARFIP2, OPN3, ATP6V0CP3, AC003965.2, BCRP2, NUBP1, ADAMTS7P4, GGT5, ENSG00000244361,
ENSG00000266910, SPINDOC, MIR924HG, MCTP2, AL023881.1, ZNF670, SUGT1-DT, ENSG00000227540, ENSG00000260669, RANGAP1, ENSG00000228076, TNFRSF1A, TMEM87A, EEIG2, LHFPL2, RNU6-952P, PTH1R, MAPKAP1, LOC101928894, ARPIN, MANBAL, LNCTAM34A, ENSG00000270607, ZNF181, MAPK13,
LRPAP1, AGFG2, GATA3, SDR16C5, CPNE5, ENSG00000240959, MPHOSPH10, AC087623.2, MFAP4, MIX23, SGSM2, ENSG00000230939, ENSG00000241990, CLTB, SIRT4, GK5, CEACAM19, TANGO2, EPHA4, BCAS1, AL161669.1, LHPP, PLBD2, MIR152, TNFRSF11A,
NPW, SORD2P, CAMKV, TMEM121B, AL450992.1, MALL, COPS7B, ABCC3, AL139807.1, ENSG00000255471, AL008733.1, RRAGA, TMEM126A, AL513327.1, EPOR, RBM11P1, MIR3161, ARX, LOC391092, OXNAD1, RREB1, POLR3F, ZSWIM6, RGS3, DKC1,
ACOX2, LRRC77P, TTC31, MIR23A, ENSG00000255910, ENSG00000229276, CHD9, FLNB-AS1, GHRHR, UBE2E2-DT, ZNF586, SPRY4, DNAJC5, AC010183.1, TONSL, APEX1, TIGD1, C19orf73, TENT4A, SNHG15, LRRC20, SLC22A10, LYRM9, MLANA, ENSG00000111780,
ATXN7L2, CNN2, LOC105375070, STUB1, FAT1, C1QTNF1-AS1, BLTP3B-DT, DAZAP1, DYNC1I1, AC020659.2, CCDC40, JMJD7-PLA2G4B, AP006621.1, GAR1, CDC45, VWA3B, ARMC9, C10orf90, SREBF2, C22orf39, NUDT14, ACTR3B, ACHE, FUZ, SLC35D3,
NR2C2AP, AC011990.1, RPS4X, LOC124902453, ZNF774, H2AC16, SMKR1, TMPO, MIR626, DCAF7, SCAMP3, ANO6, AC021016.3, ANKS1B, SNRPE, RNU6-574P, ZFAND2A, PAIP1, FAM187B2P, AGAP2, DAD1, ZYX, ENSG00000278104, ZNF611, IER3,
MPPED2, PPP1R15A, REXO5, DHCR24, DYSF, NEU4, ENSG00000223473, PLEK2, CD82, ENSG00000223866, ENSG00000230570, FZD3, MDFIC, RBL2, CFAP53, COL13A1, TMEM86A, PNRC1-DT, FLJ30679, RETREG2, BMS1P4-AGAP5, ZNF662, SLC35A1, ENSG00000215380, ENSG00000279329,
ENSG00000226632, HLCS-AS1, ADGRA3, KCNT1, MIR301B, KRTAP13-5P, DDN, DENND11, ATG12, USP4, SPRYD3, PPFIA4, LRRD1, ENSG00000279393, RNA5SP89, CENPB, LINC01870, FOXO4, CHD6, SEC61B, AURKAIP1, WT1-AS, AC015813.1, ZNF511, METTL25B,
ENSAP1, ZNF155, CPA5, PHF10, GEMIN6, GTF2H5, FOS, HNRNPA0, ASAH2B, AC092687.1, CLCN3, TMEM45A, FAM217A, ENSG00000151327, GCC2-AS1, MRPL13, APPL2, ERICH6, KCTD17, MRPL2, SMC1A, ENSG00000257767, AC006504.7, AC087280.2, RBSN,
MANSC4, AC133919.1, NOL11, TBL1X, EXOC7, ENSG00000253603, ENSG00000242703, DLG5, CREBZF, TMX3, PTGFR, LOC105372253, EPS15, UPF3A, CARMIL2, LINC02122, TADA3, FAM117B, AL031275.1, ENSG00000267001, ZBTB11-AS1, AC009229.1, LUZP2, RPL13, NSL1,
CD44-DT, FCHSD2, ZNF300, SLBP, AC010542.2, ENSG00000225650, LINC01833, MOGS, MAMDC2-AS1, LINC00578, MIR644A, SGCE, ZBED6, ALG14, FSCN1, ENSG00000248015, ENSG00000280247, ENSG00000230434, CBL, TTC9, FAM194C, EFEMP2, AGTRAP, CTXN2, ARL15,
ENSG00000260156, ENSG00000282827, TSC22D4, GLA, LRCH3, DCAF1, INSYN2B, KCNQ1, AC008686.1, CTSE, MRPS31P5, TMEM9, STXBP1, ENSG00000263063, SCG3, MTUS1-DT, WDR19, ADAMTS6, RNH1, NRAS, PARD3, SHCBP1, ENSG00000254348, ENSG00000231196, SNORD22,
ENOSF1, GSDMD, KAT6A, TATDN3, ENSG00000251604, SLC2A13, LINC02251, AP000424.2, ENSG00000265818, TXNIP, CACNA2D4, HAAO, LITAF, MKNK1, AC009961.1, PRXL2C, YPEL1, ILDR2, ENSG00000258728, LOC107985020, GTF2IRD1, GLYATL1-AS1, RPS14, LY6G5C, LRRC75A,
TOX-DT, SF3B3, VPS26BP1, DYNLT3, CLDN2, ENSG00000233871

Factor: GATAD2A (GATA zinc finger domain containing 2A)
